Organism: Mus musculus
Source: Mouse Genome Informatics, Mammalian Phenotype annotations of single-gene genotypes
Further genes annotated only to more specific terms: 386

Genes whose perturbation gives this phenotype (4):
- Mhdabap21: Mhdabap21/Mhdabap21 PMID:22527485
- Crp (C-reactive protein, pentraxin-related): Crp<em1Wuy>/Crp<em1Wuy> PMID:34536564
- Fah (fumarylacetoacetate hydrolase): Fah<tm1Mgo>/Fah<tm1Mgo> PMID:8253378
- Abcb4 (ATP-binding cassette, sub-family B member 4): Abcb4<tm1Bor>/Abcb4<tm1Bor> PMID:8106172

Phenotype: abnormal circulating aspartate transaminase level
any anomaly in the concentration in the blood of the enzyme which catalyzes the reversible transfer of an amine group from l-glutamic acid to oxaloacetic acid, forming alpha-ketoglutaric acid and l-aspartic acid
Identifier: MP:0000203
Synonyms: abnormal circulating AAT level; abnormal circulating ASAT level; abnormal circulating serum glutamic oxaloacetic transaminase level; abnormal circulating SGOT level
Parent terms: is a abnormal circulating enzyme level
Child terms with annotated genes: increased circulating aspartate transaminase level (319); decreased circulating aspartate transaminase level (69)
